pronephric field specification
Xenopus laevis, Gene Ontology annotations

The process in which regions of the embryo are delineated into the area in which the pronephric kidney will develop.

Identifier: GO:0039003
Synonyms: pronephric kidney field specification
Parent terms: is a kidney field specification; part of pronephros development
Aspect: biological process
Evidence codes: IGI genetic interaction

Genes annotated directly (2):
- lhx1.L (LIM homeobox 1 L homeolog): acts upstream of or within, IGI with pax8.L PMID:10491256
- pax8.L (paired box 8 L homeolog): acts upstream of or within, IGI with lhx1.L PMID:10491256; IGI PMID:36279927
